Compound: tanuxiciclib
Species: Homo sapiens
Database: Probes & Drugs

Targets (5):
- CDK1 (cyclin dependent kinase 1): inhibitor; biochemical pActivity 9.22
- CDK2 (cyclin dependent kinase 2): inhibitor; biochemical pActivity 9.05
- CDK4 (cyclin dependent kinase 4): inhibitor; biochemical pActivity 6.47
- CDK5 (cyclin dependent kinase 5): inhibitor; biochemical pActivity 9.15
- CDK6 (cyclin dependent kinase 6): inhibitor; biochemical pActivity 7.47
